Organism: Mus musculus
Source: Enrichr library MGI Mammalian Phenotype Level 4 2024
Set type: genes associated with a phenotype
Resource: http://www.informatics.jax.org/

Genes (9):
- Mir501 (microRNA 501)
- Gpr158 (G protein-coupled receptor 158)
- S1pr2 (sphingosine-1-phosphate receptor 2)
- C1qa (complement component 1, q subcomponent, alpha polypeptide)
- Ppp1r9a (protein phosphatase 1, regulatory subunit 9A)
- Pogz (pogo transposable element with ZNF domain)
- Lrrk2 (leucine-rich repeat kinase 2)
- Tbr1 (T-box brain transcription factor 1)
- Fgf13 (fibroblast growth factor 13)

Gene list: Increased Excitatory Postsynaptic Current Frequency MP:0014378
